# Saldino-Noonan Syndrome

Organism: Homo sapiens
Source: Harmonizome dataset DisGeNET Gene-Disease Associations
Set type: disease
Association: gene-disease associations curated from genetic association studies
Measurement: genetic association by data aggregation from genome-wide association and other genetic association studies

Genes (16):
DYNC2LI1, DYNC2H1, NEK1, WDR35, IFT172, DYNC2I2, KIAA0586, TTC21B, C2CD3, IFT52, DYNLT2B, CEP120, IFT80, DYNC2I1, UCN2, IFT140

Link: https://www.disgenet.org/browser/0/1/0/C0036069
